tocainide
Homo sapiens, DrugCentral

Targets (10):
- SCN10A (sodium voltage-gated channel alpha subunit 10): blocker; mechanism of action; ion channel
- SCN11A (sodium voltage-gated channel alpha subunit 11): blocker; mechanism of action; ion channel
- SCN1A (sodium voltage-gated channel alpha subunit 1): blocker; mechanism of action; ion channel
- SCN2A (sodium voltage-gated channel alpha subunit 2): blocker; mechanism of action; ion channel
- SCN3A (sodium voltage-gated channel alpha subunit 3): blocker; mechanism of action; ion channel
- SCN4A (sodium voltage-gated channel alpha subunit 4): blocker; mechanism of action; ion channel
- SCN5A (sodium voltage-gated channel alpha subunit 5): blocker; mechanism of action; ion channel
- SCN7A (sodium voltage-gated channel alpha subunit 7): blocker; mechanism of action; ion channel
- SCN8A (sodium voltage-gated channel alpha subunit 8): blocker; mechanism of action; ion channel
- SCN9A (sodium voltage-gated channel alpha subunit 9): blocker; mechanism of action; ion channel
